# RPS6KB1 (ribosomal protein S6 kinase B1)

Organism: Homo sapiens
Source: KEA3, STRING library
Content: functional partners from STRING

Associated proteins (2174):
A1BG-AS1, AACS, AANAT, ABCB1, ABCE1, ABCG2, ABHD5, ABL1, ABL2, ACACA, ACAP3, ACE, ACER1, ACER2, ACER3, ACLY, ACTA1, ACTA2, ACTB, ACTC1, ACTG1, ACVR1, ACVR1B, ACVR2A, ACVR2B,
ADAM17, ADCY1, ADCY10, ADCY2, ADCY3, ADCY4, ADCY5, ADCY6, ADCY7, ADCY8, ADCY9, ADGB, ADHFE1, ADIPOQ, ADIPOR1, ADIPOR2, ADK, ADORA2A, ADRB3, AFP, AGGF1, AGO2, AGRP, AGT, AGTR1,
AIF1, AKT1, AKT1S1, AKT2, AKT3, AKTIP, ALB, ALDH1A1, ALK, ALPG, ALPI, ALPL, ALPP, ALYREF, AMBRA1, AMHR2, ANGEL2, ANK1, ANK2, ANK3, ANKAR, ANKDD1A, ANKDD1B, ANKEF1, ANKHD1,
ANKLE1, ANKRA2, ANKRD1, ANKRD12, ANKRD17, ANKRD2, ANKRD27, ANKRD42, ANKRD44, ANKRD49, ANKRD50, ANKRD53, ANKRD60, ANKRD61, ANKRD65, ANKS6, ANXA5, AP1S2, APAF1, APBB1, API5, APLP2, APOB, APOE, APP,
APPBP2, APPL1, AQP5, AR, ARAF, ARC, AREG, AREL1, ARF1, ARF3, ARF6, ARFGEF2, ARG2, ARHGAP11A, ARHGDIA, ARHGEF7, ARL11, ARL4A, ARL5A, ARL8A, ARL8B, ARNT, ARRDC1, ARRDC2, ARRDC3,
ARRDC4, ARRDC5, ARSA, ASB7, ASCC1, ASF1A, ASH2L, ASL, ASNS, ASPG, ASS1, ATF2, ATF3, ATF4, ATF6, ATF7, ATG10, ATG101, ATG12, ATG13, ATG14, ATG16L1, ATG2B, ATG3, ATG4B,
ATG5, ATG7, ATG9A, ATIC, ATM, ATN1, ATP12A, ATP2A2, ATP2A3, ATP4A, ATP6V0A1, ATP6V0A2, ATP6V0A4, ATP6V1A, ATP7A, ATR, ATXN1, ATXN2, ATXN7, AURKA, AURKB, AXIN1, AXIN2, AXL, B2M,
BACE1, BAD, BAG3, BAG6, BANF1, BARD1, BATF, BATF2, BATF3, BAX, BBS1, BBS2, BBS4, BCAR1, BCAS2, BCAS3, BCAS4, BCAT1, BCAT2, BCKDK, BCL10, BCL2L1, BCL2L11, BCL2L2, BCL3,
BCL6, BCLAF1, BCR, BDNF, BDP1, BECN1, BGLAP, BIN1, BIRC2, BIRC3, BLK, BLM, BLTP2, BMAL1, BMI1, BMP2, BMP4, BMPR2, BMX, BNIP3, BNIP3L, BOLA2, BOLA2B, BPTF, BRAF,
BRCA1, BRCA2, BRD1, BRD2, BRD4, BRPF1, BRPF3, BRSK2, BTAF1, BTK, BTRC, C18orf32, C1QBP, C8B, CA2, CA9, CAB39, CABIN1, CACUL1, CAD, CADPS, CALM1, CALM2, CALM3, CALU,
CAMK1, CAMK1D, CAMK1G, CAMK2A, CAMK2D, CAMK2G, CAMK4, CAMKK2, CANX, CAPN1, CAPN10, CAPN11, CAPN12, CAPN13, CAPN14, CAPN15, CAPN2, CAPN3, CAPN5, CAPN6, CAPN7, CAPN8, CAPN9, CARD11, CARD14,
CARD9, CARM1, CASP1, CASP2, CASP3, CASP7, CASP8, CASP9, CAST, CASTOR1, CASTOR2, CAT, CAV1, CAV3, CCDC88A, CCK, CCL2, CCL5, CCN2, CCN4, CCNA2, CCNB1, CCNB2, CCND1, CCND2,
CCND3, CCNE1, CCNE2, CD19, CD200R1, CD24, CD244, CD274, CD28, CD34, CD38, CD3E, CD4, CD40, CD44, CD55, CD68, CD69, CD79A, CD79B, CD80, CD82, CD8A, CD8B, CDC16,
CDC20, CDC25A, CDC25B, CDC25C, CDC34, CDC42, CDC6, CDH1, CDH2, CDH3, CDK1, CDK10, CDK14, CDK15, CDK16, CDK17, CDK18, CDK2, CDK3, CDK4, CDK5, CDK5RAP2, CDK6, CDK7, CDK9,
CDKL1, CDKL2, CDKL4, CDKN1A, CDKN1B, CDKN2A, CDKN2B, CDKN2C, CDKN2D, CDKN3, CEBPA, CEBPB, CEBPZ, CENPF, CEP250, CERS2, CERS3, CERS4, CERS5, CERS6, CFL1, CFLAR, CHD1, CHEK1, CHEK2,
CHGA, CHKA, CHUK, CIB1, CIP2A, CISH, CIT, CKM, CLIC1, CLINT1, CLIP1, CLK1, CLK4, CLSPN, CLTC, CNBD2, CNOT6, CNPPD1, CNR1, CNR2, CNTF, CNTFR, COASY, COL1A1, COPS5,
CORO1A, CORO1B, CORO1C, CORO2A, CORO2B, CORO6, COX4I1, COX4I2, CPB1, CPEB1, CPLANE2, CPT1A, CPT1B, CREB1, CREB5, CREBBP, CREM, CRH, CRK, CRKL, CRLS1, CRP, CRTC1, CRTC2, CS,
CSF1, CSF2, CSF3, CSK, CSN2, CSNK1A1, CSNK1A1L, CSNK1D, CSNK1E, CSNK2A1, CSNK2A2, CSNK2A3, CSNK2B, CTCF, CTLA4, CTNNB1, CTRL, CTSB, CTSD, CTSK, CTSL, CTTNBP2, CUL1, CUL2, CUL3,
CUL4A, CUL5, CUL7, CUX2, CXCL1, CXCL12, CXCL8, CXCR4, CYB5R3, CYBB, CYC1, CYCS, CYFIP1, CYP19A1, CYP3A4, DAP, DAPK1, DAPK2, DAPK3, DCN, DCP2, DDB1, DDIT3, DDIT4, DDIT4L,
DDX41, DDX46, DDX5, DDX53, DECR1, DEK, DEPDC5, DEPTOR, DGAT1, DHODH, DHX40, DIABLO, DICER1, DIRAS1, DIRAS2, DIRAS3, DISC1, DKC1, DLC1, DLG1, DLG4, DLGAP3, DMD, DMPK, DNAJA1,
DNAJB1, DNAJB2, DNAJC2, DNAJC6, DNAJC7, DNM1L, DNTT, DOCK1, DOCK2, DOCK3, DOCK4, DOCK5, DOLPP1, DPP4, DPYSL2, DR1, DRAM1, DRAM2, DRD2, DSN1, DUSP1, DUSP12, DUSP4, DUSP6, DUT,
DYRK1A, DYRK1B, DYRK2, DYRK3, DYRK4, E2F1, E2F2, E2F3, E2F4, E2F5, E2F6, E2F7, E2F8, EDN1, EEA1, EEF1A1, EEF1A2, EEF1D, EEF1G, EEF2, EEF2K, EFNA5, EFTUD2, EGF, EGFR,
EGLN1, EGLN2, EGLN3, EGR1, EGR2, EHMT1, EHMT2, EIF1, EIF2A, EIF2AK1, EIF2AK3, EIF2AK4, EIF2B3, EIF2B5, EIF2S1, EIF3A, EIF3B, EIF3C, EIF3CL, EIF3D, EIF3E, EIF3F, EIF3G, EIF3H, EIF3J,
EIF3L, EIF4A1, EIF4A2, EIF4A3, EIF4B, EIF4E, EIF4E1B, EIF4E2, EIF4EBP1, EIF4EBP2, EIF4EBP3, EIF4G1, EIF4G2, EIF4G3, EIF4H, EIF5, EIF5B, ELAVL1, ELAVL2, ELAVL3, ELAVL4, ELF4, EML4, EMSY, EMX1,
EMX2, EN1, ENO1, ENO2, EOMES, EP300, EPAS1, EPCAM, EPHA1, EPHA2, EPHA3, EPHA4, EPHA7, EPHB1, EPHB2, EPHB3, EPHB4, EPM2A, EPO, EPOR, EPRS1, ERAS, ERBB2, ERBB3, ERBB4,
ERBIN, ERN1, ERVW-1, ESPN, ESR1, ESR2, ESRRA, ESS2, EVA1A, EWSR1, EXOSC2, EXOSC3, EXOSC4, EXOSC5, EXOSC6, EXOSC8, EZH2, EZR, F2, FA2H, FABP4, FADD, FAM117A, FAS, FASLG,
FASN, FBXO32, FBXO40, FBXW4, FBXW5, FBXW7, FBXW8, FCGR1BP, FEM1C, FES, FEZF1, FEZF2, FGF1, FGF10, FGF13, FGF19, FGF2, FGF21, FGFR1, FGR, FH, FKBP1A, FKBP1B, FKBP1C, FKBP8,
FLCN, FLNA, FLT3, FLT3LG, FMN2, FMR1, FN1, FNIP1, FNIP2, FNTA, FOS, FOSB, FOSL1, FOSL2, FOXA1, FOXA2, FOXA3, FOXB1, FOXB2, FOXC1, FOXC2, FOXD1, FOXD2, FOXD3, FOXD4,
FOXD4L1, FOXD4L3, FOXD4L4, FOXD4L5, FOXD4L6, FOXE1, FOXE3, FOXF1, FOXF2, FOXG1, FOXH1, FOXI1, FOXI2, FOXI3, FOXJ1, FOXJ2, FOXJ3, FOXK1, FOXK2, FOXL1, FOXL2, FOXM1, FOXN1, FOXN2, FOXN3,
FOXN4, FOXO1, FOXO3, FOXO4, FOXO6, FOXP1, FOXP2, FOXP3, FOXP4, FOXQ1, FOXR1, FOXR2, FOXS1, FRK, FST, FUS, FXR1, FXR2, FYN, G3BP1, G6PC1, G6PD, GAB1, GAB2, GABARAP,
GABARAPL1, GABARAPL2, GABPB1, GABRR3, GAK, GAPDH, GAPDHS, GAPVD1, GAS7, GATA1, GATA3, GATA4, GCG, GCK, GDNF, GEM, GFAP, GFPT1, GFPT2, GGT1, GGT2P, GGTLC3, GHR, GHRL, GIP,
GIT1, GLI1, GLI2, GLI3, GLIPR2, GLP1R, GLS, GLS2, GLUL, GNA11, GNA12, GNA13, GNA14, GNA15, GNAI1, GNAI2, GNAI3, GNAL, GNAO1, GNAQ, GNAS, GNAT1, GNAT2, GNAT3, GNAZ,
GNB1, GNB2, GNB3, GNB4, GNB5, GOLGB1, GOLPH3, GPAM, GPAT3, GPAT4, GPD1, GPD1L, GPR108, GPT, GPX1, GRAMD1A, GRAMD1B, GRAP2, GRB10, GRB14, GRB2, GRIA1, GRIK2, GRIN1, GRIN2A,
GRIN2B, GRM1, GRM5, GSK3A, GSK3B, GSPT1, GSR, GTPBP4, GUCY1A1, GUCY1A2, GUCY1B1, GUCY2C, GUCY2D, GUCY2F, GYS1, H2AX, H2BC1, H2BC15, H2BC21, H2BC3, H3-7, H4C1, H4C11, H4C12, H4C13,
H4C14, H4C15, H4C16, H4C2, H4C3, H4C4, H4C5, H4C6, H4C8, H4C9, H6PD, HAAO, HACE1, HAP1, HBEGF, HBS1L, HCK, HCRT, HDAC1, HDAC10, HDAC2, HDAC3, HDAC4, HDAC5, HDAC6,
HDAC7, HDAC8, HDAC9, HEATR6, HECTD1, HECTD2, HECTD3, HECW1, HECW2, HERC3, HERC4, HERC5, HERC6, HGF, HIF1A, HIPK1, HIPK2, HIPK3, HIPK4, HK1, HK2, HMGA1, HMGB1, HMGCR, HMOX1,
HNF4A, HNRNPA1, HNRNPA2B1, HNRNPC, HNRNPDL, HNRNPM, HOMER1, HPGDS, HPRT1, HPS3, HRAS, HSF1, HSF2, HSF4, HSFX1, HSFX2, HSP90AA1, HSP90AB1, HSP90B1, HSPA1A, HSPA4, HSPA5, HSPA8, HSPA9, HSPB1,
HSPB2, HSPB3, HTT, HUNK, HUWE1, IARS1, ICAM1, IDH1, IDH2, IDH3B, IDH3G, IER5, IFIT3, IFNG, IFT43, IFT57, IGBP1, IGF1, IGF1R, IGF2, IGF2BP1, IGF2R, IGFBP1, IGFBP2, IGFBP3,
IGFBP5, IGFBP7, IGLL5, IKBKB, IKBKE, IKBKG, IKZF1, IL10, IL15, IL17A, IL17F, IL18, IL1A, IL1B, IL1R1, IL1RN, IL2, IL23R, IL3, IL4, IL6, IL6R, IL7, ILK, INPP4B,
INPP5D, INPPL1, INS, INSR, INSRR, INTS2, IP6K1, IP6K2, IP6K3, IPMK, IQGAP1, IRAK1, IRAK4, IRF7, IRS1, IRS2, IRS4, ITCH, ITGA6, ITGAE, ITGAM, ITGB1, ITK, ITPKB, ITPKC,
ITPR1, ITPR3, JADE1, JADE2, JADE3, JAG1, JAG2, JAK1, JAK2, JAK3, JAZF1, JDP2, JPH3, JUN, JUNB, KANK1, KANK2, KANK3, KANK4, KAT2A, KAT2B, KAT5, KCNA1, KDM4A, KDM4B,
KDM4C, KDM4D, KDM4E, KDR, KEAP1, KHDRBS1, KHK, KICS2, KIDINS220, KIT, KITLG, KIZ, KLF15, KLF2, KLF4, KLF6, KLK3, KLRD1, KMT2A, KMT2C, KMT2D, KMT5A, KNG1, KRAS, KRT8,
KSR1, KSR2, LAMP1, LAMP2, LAMP3, LAMP5, LAMTOR1, LAMTOR2, LAMTOR3, LAMTOR4, LAMTOR5, LARP1, LARS1, LARS2, LBX1, LCK, LDHA, LDLR, LEMD3, LEP, LEPR, LGALS4, LIG4, LIMK1, LIPE,
LMNA, LMNB1, LMO1, LNPEP, LOC102724560, LONRF2, LOX, LPIN1, LPL, LRP6, LRPAP1, LRRC69, LRRK1, LRRK2, LSM5, LUC7L3, LYN, MAD1L1, MAF, MAF1, MAFB, MAGI1, MAGI2, MAGI3, MAGIX,
MAGOH, MAGOHB, MALRD1, MALT1, MAN2C1, MAP1A, MAP1B, MAP1LC3A, MAP1LC3B, MAP2K1, MAP2K2, MAP2K3, MAP2K4, MAP2K5, MAP2K6, MAP2K7, MAP3K1, MAP3K10, MAP3K11, MAP3K4, MAP3K7, MAP3K8, MAP3K9, MAP4K1, MAP4K2,
MAP4K3, MAP4K5, MAPK1, MAPK10, MAPK11, MAPK12, MAPK13, MAPK14, MAPK15, MAPK3, MAPK4, MAPK6, MAPK7, MAPK8, MAPK8IP3, MAPK9, MAPKAP1, MAPKAPK2, MAPKAPK3, MAPKAPK5, MAPRE1, MAPRE2, MAPT, MARCHF7, MAST1,
MATK, MAX, MBOAT2, MBP, MC4R, MCL1, MCU, MDK, MDM2, MDM4, MED1, MED13, MED14, MED26, MEF2A, MEF2C, MEF2D, MELK, MEN1, MERTK, MET, METAP2, MFN1, MFN2, MGMT,
MIB1, MIB2, MICU2, MINDY3, MIOS, MITF, MKI67, MKKS, MKNK1, MKNK2, MLKL, MLLT10, MLLT6, MLST8, MLXIPL, MLYCD, MMP1, MMP13, MMP14, MMP2, MMP3, MMP7, MMP9, MON2, MOS,
MPHOSPH8, MRAP, MRAS, MRPL36, MRPL38, MRPS7, MSH2, MSN, MST1R, MSTN, MSX1, MTOR, MVP, MX1, MXD1, MXI1, MYC, MYCN, MYD88, MYF5, MYF6, MYH1, MYH10, MYH11, MYH13,
MYH2, MYH3, MYH4, MYH6, MYH7, MYH9, MYL1, MYL10, MYL11, MYL12A, MYL12B, MYL2, MYL3, MYL4, MYL5, MYL6, MYL9, MYLK4, MYO1E, MYO1F, MYOD1, MYOG, NAMPT, NANOG, NAT9,
NBR1, NCBP1, NCK1, NCOA3, NCOR1, NDC80, NDRG1, NDUFB10, NDUFS5, NDUFS7, NEDD4, NEDD4L, NEK2, NEK3, NEK6, NEK7, NES, NEXN, NF1, NF2, NFATC1, NFATC2, NFE2L1, NFE2L2, NFKB1,
NFKB2, NFKBIA, NFKBIB, NFKBIE, NGDN, NGF, NHLRC1, NIM1K, NKRF, NLRP3, NMD3, NOL11, NOS3, NOTCH1, NOTCH2, NOTCH3, NOVA1, NOVA2, NOX4, NPC1, NPC1L1, NPHS2, NPM1, NPPA, NPPB,
NPR1, NPR2, NPR3, NPRL2, NPRL3, NPS, NPY, NQO1, NR0B2, NR1D1, NR1H4, NR1I2, NR2C2, NR2E3, NR3C1, NR4A1, NRAS, NRG1, NRL, NSD2, NT5E, NTF3, NTHL1, NTRK1, NTRK2,
NTRK3, NUAK1, NUAK2, NUBP1, NUDT12, NUF2, NUMB, NUP133, NUP98, OAS2, OAS3, OCLN, ODC1, OGDH, OGT, ORMDL1, ORMDL2, ORMDL3, OXR1, OXSR1, PABPC1, PABPN1, PACSIN1, PACSIN2, PACSIN3,
PAH, PAIP1, PAK1, PAK2, PAK3, PAK4, PAPOLA, PARP1, PASK, PAX3, PAX6, PAX7, PBK, PCK1, PCK2, PCSK9, PDCD10, PDCD4, PDCL2, PDE3B, PDGFB, PDGFD, PDGFRB, PDIA3, PDIK1L,
PDK1, PDK2, PDK3, PDK4, PDPK1, PECAM1, PFKFB2, PFKFB3, PFKM, PGK1, PGK2, PGM1, PGR, PHB2, PHF14, PHKA2, PHKG1, PHKG2, PHLPP1, PHLPP2, PI3, PI4K2A, PI4KA, PI4KB, PIDD1,
PIK3C2A, PIK3C2B, PIK3C2G, PIK3C3, PIK3CA, PIK3CB, PIK3CD, PIK3CG, PIK3IP1, PIK3R1, PIK3R2, PIK3R3, PIK3R4, PIK3R5, PIKFYVE, PIM1, PIM2, PIM3, PIN1, PINK1, PIP4K2A, PIP4K2B, PKD1, PKDREJ, PKM,
PKMYT1, PKN1, PKN2, PKN3, PLA2G1B, PLA2G4A, PLAU, PLCG1, PLD1, PLD2, PLEK, PLEKHA5, PLEKHA7, PLG, PLIN1, PLIN2, PLK1, PMAIP1, PNCK, PNMA8B, PNPLA2, POLD2, POLDIP3, POLI, POLL,
POMC, POTEF, POU5F1, PPARA, PPARG, PPARGC1A, PPAT, PPEF1, PPEF2, PPIA, PPIL1, PPIP5K1, PPM1D, PPP1CA, PPP1CB, PPP1CC, PPP1R12A, PPP1R12B, PPP1R12C, PPP1R15A, PPP1R16A, PPP1R16B, PPP1R1B, PPP1R9A, PPP1R9B,
PPP2CA, PPP2CB, PPP2R1A, PPP2R1B, PPP2R2A, PPP2R2B, PPP2R2C, PPP2R2D, PPP2R3A, PPP2R5A, PPP2R5B, PPP2R5C, PPP2R5D, PPP2R5E, PPP3CA, PPP3CB, PPP3CC, PPP3R1, PPP4C, PPP4R3A, PPP4R3B, PPP5C, PPP5D1P, PPP6C, PPRC1,
PRDM10, PRDX2, PREX1, PRG3, PRKAA1, PRKAA2, PRKAB1, PRKAB2, PRKACA, PRKACB, PRKACG, PRKAG1, PRKAG2, PRKAR1A, PRKAR1B, PRKAR2A, PRKAR2B, PRKCA, PRKCB, PRKCD, PRKCE, PRKCH, PRKCI, PRKCQ, PRKCZ,
PRKDC, PRKG1, PRKN, PRKX, PRL, PRNP, PRODH, PROM1, PRP4K, PRPF40A, PRPF40B, PRPF8, PRR5, PRR5L, PSAT1, PSEN1, PSKH1, PSKH2, PSMC4, PSMC6, PSMD10, PSMD12, PSMD5, PSMD7, PTBP1,
PTBP2, PTCH1, PTEN, PTF1A, PTGES3, PTGR1, PTGS1, PTGS2, PTK2, PTK6, PTPA, PTPN1, PTPN11, PTPN5, PTPN6, PTPRC, PTPRZ1, PTRH2, PTS, PUDP, PVALB, PXN, PYCARD, PYCR1, PYM1,
RAB10, RAB11A, RAB12, RAB36, RAB39B, RAB41, RAB4A, RAB5A, RAB6A, RAB6B, RAB6C, RAB7A, RAB7B, RABEP1, RABGEF1, RAC1, RAC2, RAC3, RACK1, RAD51, RAD51C, RAD52, RAF1, RAG2, RALA,
RALB, RALGDS, RAP1A, RAP1B, RAP1GAP, RAP2A, RAP2B, RAP2C, RAPGEF3, RAPGEF4, RARA, RASA2, RASA3, RASD1, RASD2, RASGRP1, RASL10A, RASL10B, RASL11A, RASL11B, RASL12, RB1, RB1CC1, RBBP4, RBBP7,
RBFOX3, RBL1, RBL2, RBM17, RBM19, RBM23, RBM25, RBM3, RBX1, RCC1, RCOR3, RDX, REL, RELA, RELB, RELCH, RELN, REM1, REM2, REN, RERG, RERGL, RET, RETN, REV1,
RGCC, RHD, RHEB, RHEBL1, RHOA, RHOB, RHOBTB1, RHOBTB2, RHOC, RHOD, RHOF, RHOG, RHOH, RHOJ, RHOQ, RHOT1, RHOT2, RHOU, RHOV, RICTOR, RING1, RIPK1, RIPK3, RIPK4, RIT1,
RIT2, RNASE1, RNASE2, RNASEL, RND1, RND2, RND3, RNGTT, ROCK1, ROCK2, RORA, RORB, RORC, ROS1, RPAP3, RPL10A, RPL11, RPL17, RPL26, RPL32, RPL38, RPL5, RPL7, RPL8, RPLP0,
RPS12, RPS13, RPS14, RPS18, RPS19, RPS21, RPS27A, RPS3, RPS3A, RPS5, RPS6, RPS6KB2, RPTOR, RRAD, RRAGA, RRAGB, RRAGC, RRAGD, RRAS, RRAS2, RRM1, RRM2, RRN3, RRP8, RRS1,
RSBN1, RSL24D1, RSPH6A, RTL10, RUBCN, RUNX2, RUVBL1, RXRA, RXRB, RXRG, S100B, SAG, SCAND3, SCAP, SCD, SCD5, SCGB1D4, SCRIB, SDC1, SDCCAG8, SDHA, SDHB, SDHC, SDHD, SEC13,
SEH1L, SELENOT, SELL, SEMA4F, SERPINA1, SERPINA4, SERPINE1, SESN1, SESN2, SESN3, SETD1A, SETD2, SETD7, SETDB1, SETDB2, SETMAR, SFN, SGK1, SGK3, SGO1, SGTA, SGTB, SH2D1A, SH3BP4, SH3BP5,
SH3PXD2A, SH3PXD2B, SHANK1, SHANK2, SHC1, SHH, SIAH1, SIRT1, SIRT2, SIRT3, SIRT4, SIRT5, SIRT6, SIRT7, SKA2, SKP1, SKP2, SLC16A3, SLC16A4, SLC1A1, SLC1A2, SLC1A3, SLC1A4, SLC1A5, SLC1A7,
SLC25A16, SLC2A1, SLC2A10, SLC2A12, SLC2A13, SLC2A14, SLC2A2, SLC2A3, SLC2A4, SLC2A6, SLC2A8, SLC36A1, SLC36A2, SLC36A3, SLC36A4, SLC38A1, SLC38A2, SLC38A4, SLC38A9, SLC3A2, SLC46A3, SLC49A4, SLC7A1, SLC7A11, SLC7A5,
SLC7A6, SLC7A8, SLF1, SLK, SLMAP, SMAD1, SMAD2, SMAD3, SMAD4, SMAD5, SMAD6, SMAD7, SMAD9, SMG1, SMPD2, SMUG1, SMURF1, SMURF2, SMYD1, SMYD2, SMYD3, SMYD4, SMYD5, SNAI1, SNAI2,
SNCA, SNF8, SOCS1, SOCS3, SOCS4, SOD1, SOD2, SOD3, SOS1, SOS2, SOX2, SP1, SP3, SP7, SP8, SPAG5, SPAG9, SPHK1, SPHKAP, SPON1, SPP1, SPTLC1, SPTLC2, SPTLC3, SQSTM1,
SRC, SREBF1, SREBF2, SRF, SRPK1, SRPK2, SRPK3, SRRM2, SRSF1, SRSF2, SRSF3, SRSF5, SRSF6, SST, SSTR5, STAT1, STAT2, STAT3, STAT4, STAT5A, STAT5B, STAT6, STEAP3, STK11, STK16,
STK17A, STK17B, STK24, STK25, STK26, STK3, STK33, STK35, STK38, STK38L, STK39, STK4, STK40, STMN1, STRADA, STS, STUB1, STX17, SUB1, SUCLG2, SUFU, SUOX, SUV39H1, SUV39H2, SUZ12,
SYK, SYN1, SYNJ1, SYNJ2, SYP, TAB2, TAC1, TAF1C, TAF4, TARBP2, TATDN1, TBC1D1, TBC1D4, TBC1D7, TBK1, TBP, TBPL1, TBR1, TBX21, TCEA1, TCEA2, TCEA3, TCEANC, TCEANC2, TCERG1,
TCF20, TCF7, TCHP, TCP1, TEAD1, TEAD2, TEAD3, TEAD4, TELO2, TEN1-CDK3, TERT, TFAM, TFDP1, TFE3, TFEB, TFRC, TGFB1, TGFB3, TGFBR1, TGFBR2, TGM1, TGM2, TGM5, TH, THOC3,
THPO, THRB, TIA1, TIAL1, TIAM1, TIGAR, TIMELESS, TIMP1, TIPRL, TJP1, TLE3, TLE4, TLK2, TLR1, TLR10, TLR2, TLR3, TLR4, TLR5, TLR6, TLR7, TLR8, TLR9, TMEM127, TMEM132D,
TNF, TNFRSF10A, TNFRSF10B, TNFRSF13C, TNFRSF1A, TNFRSF8, TNFSF10, TNFSF11, TNKS, TNKS2, TNS1, TNS2, TNS3, TOMM20, TOP1, TOPBP1, TP53, TP53RK, TPCN1, TPI1, TPR, TPT1, TPTE, TPTE2, TRAF4,
TRAF6, TREH, TRH, TRIB1, TRIB2, TRIB3, TRIM24, TRIM33, TRIM37, TRIM54, TRIM63, TRIP12, TRPA1, TRPM1, TRPM2, TRPM3, TRPM6, TRPM7, TRPM8, TRRAP, TSC1, TSC2, TSC22D1, TSC22D2, TSC22D3,
TSC22D4, TSHR, TSSK1B, TSSK2, TSSK3, TSSK4, TSSK6, TTI1, TUBB, TUBB2A, TUBD1, TUBGCP3, TWIST1, TXK, TXN, TXNDC9, TXNIP, TXNRD2, TYK2, TYMS, TYR, TYRO3, UBA6, UBASH3B, UBB,
UBC, UBE2J2, UBE3A, UBE3B, UBE3C, UBE4A, UBL4A, UBR5, UBTF, UCP1, UCP2, UCP3, ULK1, ULK2, ULK3, UPK2, UQCRFS1, URI1, USP15, USP32, USP39, USP48, USP6, USP7, USP8,
USP9X, UTRN, UVRAG, VAPA, VAPB, VAV1, VCAM1, VCL, VCPIP1, VDAC1, VDR, VEGFA, VEGFC, VHL, VMP1, VPS11, VPS18, VPS39, WARS1, WDFY2, WDFY3, WDR18, WDR24, WDR59, WDR75,
WDTC1, WEE1, WIPI1, WIPI2, WNT1, WNT2, WNT2B, WNT3A, WNT5A, WRN, WT1, WWC1, WWC2, WWC3, WWP1, WWP2, WWTR1, XBP1, XDH, XIAP, XPNPEP3, XPO1, XPOT, XRCC6, YAP1,
YBX1, YES1, YIPF1, YWHAB, YWHAE, YWHAG, YWHAH, YWHAQ, YWHAZ, YY1, ZAP70, ZBTB6, ZDHHC17, ZEB1, ZFYVE1, ZHX2, ZMYND15, ZNF141, ZNF217, ZNF560, ZNF778, ZNF800, ZNF839, ZRANB2
